Organism: Homo sapiens
Source: Enrichr library Rummagene kinases
Set type: gene sets mined from supplementary tables of open-access papers
Resource: https://rummagene.com/

Genes (103):
ACAP3, ACTN4, AGRP, ALDH1A3, ANAPC13, ARHGDIB, ARHGEF11, ATG5, ATP5MC3, ATP6V0C, C3AR1, CALML5, CAMK2G, CASP9, CCNB2, CCND1, CCNE1, CD47, CD8B, CD8B2, CDK4, CHKA, COX5A, CXCL1, CXCL2,
CXCL3, CXCL5, CXCL6, CYP1A2, DAG1, DNTT, E2F3, GABRQ, H2BC13, HLA-DQB1, HLA-DQB2, HSP90AA1, HSP90AA4P, IFNA1, IFNA10, IFNA13, IFNA14, IFNA16, IFNA17, IFNA2, IFNA21, IFNA4, IFNA5, IFNA6, IFNA7,
IFNA8, IL9R, LDHA, MAP3K2, MYH8, NFASC, NFATC2, NFKBIA, NLK, OR10V1, PAK1, PAPOLG, PDE5A, PEX6, PIK3CG, PIK3R1, PIK3R3, PIP4K2C, PLA2G4A, PLCG1, PNP, PPP1R12A, PPP2R1B, PPP3CB, PRKAR1A,
PRKCA, PRKCB, PRKX, PRKY, PRPF31, RAF1, ROCK2, RPL15, SGCG, SHC2, SHC3, SLC27A6, SOCS3, SYK, TCIRG1, TP53, TUBA3C, TUBA3D, UGT2B10, UGT2B11, UGT2B15, UGT2B17, UGT2B28, UGT2B4, UGT2B7,
UQCRC2, WNT5B, YWHAH

Gene set: PMC10119310-41598 2023 33059 MOESM4 ESM.xlsx-KEGG-geneset-MAPK13 MAPK13
Study: PMC10119310
